GO term: positive regulation of follicle-stimulating hormone secretion
Species: Mus musculus
Database: Gene Ontology annotations
Description: Any process that activates or increases the frequency, rate or extent of the regulated release of follicle-stimulating hormone.
Identifier: GO:0046881
Synonyms: positive regulation of follicle stimulating hormone secretion; up regulation of follicle-stimulating hormone secretion; up-regulation of follicle-stimulating hormone secretion; upregulation of follicle-stimulating hormone secretion
Parent terms: is a positive regulation of gonadotropin secretion; is a regulation of follicle-stimulating hormone secretion
Regulates: positively regulates follicle-stimulating hormone secretion
Aspect: biological process
Evidence codes: IEA electronic annotation; IGI genetic interaction; IMP mutant phenotype; ISO sequence orthology; ISS sequence or structural similarity

Genes annotated directly (5):
- Acvr2a (activin receptor IIA): involved in, ISO
- Foxl2 (forkhead box L2): acts upstream of or within, IGI with Smad4 PMID:24739304
- Inhbb (inhibin beta-B): involved in, ISS; IEA; ISO
- Lep (leptin): involved in, IEA
- Smad4 (SMAD family member 4): acts upstream of or within, IGI with Foxl2 PMID:24739304; IMP PMID:24739304
